# Regulation of Neurotransmitter Uptake (GO:0051580)

Organism: Homo sapiens
Source: Enrichr library GO Biological Process 2026
Set type: genes annotated to a Gene Ontology biological process
Resource: http://www.geneontology.org/

Genes (11):
- DRD1 (dopamine receptor D1)
- GDNF (glial cell derived neurotrophic factor)
- TOR1A (torsin family 1 member A)
- ATP1A2 (ATPase Na+/K+ transporting subunit alpha 2)
- FLOT1 (flotillin 1)
- DRD2 (dopamine receptor D2)
- APP (amyloid beta precursor protein)
- PER2 (period circadian regulator 2)
- PRKN (parkin RBR E3 ubiquitin protein ligase)
- ITGB3 (integrin subunit beta 3)
- DRD3 (dopamine receptor D3)
